Organism: Homo sapiens
Source: Enrichr library lncHUB lncRNA Co-Expression
Set type: genes whose expression correlates most with the named gene across public RNA-seq samples
Resource: https://amp.pharm.mssm.edu/lnchub/

Genes (100):
- ACSBG2 (acyl-CoA synthetase bubblegum family member 2)
- ALMS1 (ALMS1 centrosome and basal body associated protein)
- ANKRD26 (ankyrin repeat domain 26)
- ANKRD30A (ankyrin repeat domain 30A)
- ANKRD30B (ankyrin repeat domain 30B)
- ANKRD36 (ankyrin repeat domain 36)
- ANKRD36B (ankyrin repeat domain 36B)
- ANKS1B (ankyrin repeat and sterile alpha motif domain containing 1B)
- ASH1L (ASH1 like histone lysine methyltransferase)
- ATXN7 (ataxin 7)
- BIRC6 (baculoviral IAP repeat containing 6)
- BLTP1 (bridge-like lipid transfer protein family member 1)
- BOD1L1 (biorientation of chromosomes in cell division 1 like 1)
- BRWD1 (bromodomain and WD repeat domain containing 1)
- C2CD3 (C2 domain containing 3 centriole elongation regulator)
- CCDC7 (coiled-coil domain containing 7)
- CEP192 (centrosomal protein 192)
- CEP350 (centrosomal protein 350)
- CLMN (calmin)
- CLSTN2 (calsyntenin 2)
- DEFB108B (defensin beta 108B)
- DEFB130A (defensin beta 130A)
- DNAH14 (dynein axonemal heavy chain 14)
- EMSY (EMSY transcriptional repressor, BRCA2 interacting)
- ESR1 (estrogen receptor 1)
- GARIN6 (golgi associated RAB2 interactor family member 6)
- GNRHR (gonadotropin releasing hormone receptor)
- GPR52 (G protein-coupled receptor 52)
- GVQW3 (GVQW motif containing 3)
- HMBOX1 (homeobox containing 1)
- IFNA13 (interferon alpha 13)
- IFNA2 (interferon alpha 2)
- IFNA5 (interferon alpha 5)
- IFNA6 (interferon alpha 6)
- INPP4B (inositol polyphosphate-4-phosphatase type II B)
- ITPR2 (inositol 1,4,5-trisphosphate receptor type 2)
- KCNRG (potassium channel regulator)
- KIAA0825 (KIAA0825)
- KIAA1328 (KIAA1328)
- KMT2C (lysine methyltransferase 2C)
- KMT2E (lysine methyltransferase 2E (inactive))
- LDLRAD4 (low density lipoprotein receptor class A domain containing 4)
- LGALS8 (galectin 8)
- LRBA (LPS responsive beige-like anchor protein)
- MTRNR2L12 (MT-RNR2 like 12 (pseudogene))
- MTRNR2L13 (MT-RNR2 like 13 (pseudogene))
- MTRNR2L4 (MT-RNR2 like 4 (pseudogene))
- NBPF10 (NBPF member 10)
- NBPF19 (NBPF member 19)
- NBPF26 (NBPF member 26)
- NOTCH2NLA (notch 2 N-terminal like A)
- NSD1 (nuclear receptor binding SET domain protein 1)
- OR13G1 (olfactory receptor family 13 subfamily G member 1)
- OR14A16 (olfactory receptor family 14 subfamily A member 16)
- OR14A2 (olfactory receptor family 14 subfamily A member 2)
- OR14K1 (olfactory receptor family 14 subfamily K member 1)
- OR1C1 (olfactory receptor family 1 subfamily C member 1)
- OR51M1 (olfactory receptor family 51 subfamily M member 1)
- OR52D1 (olfactory receptor family 52 subfamily D member 1)
- OR6F1 (olfactory receptor family 6 subfamily F member 1)
- OR9A2 (olfactory receptor family 9 subfamily A member 2)
- PARP14 (poly(ADP-ribose) polymerase family member 14)
- PBX1 (PBX homeobox 1)
- PCDHB13 (protocadherin beta 13)
- PCF11 (PCF11 cleavage and polyadenylation factor subunit)
- PCNX2 (pecanex 2)
- POTEF (POTE ankyrin domain family member F)
- POTEI (POTE ankyrin domain family member I)
- POTEJ (POTE ankyrin domain family member J)
- POU5F2 (POU domain class 5, transcription factor 2)
- RNF113B (ring finger protein 113B)
- RNF169 (ring finger protein 169)
- SCN1A (sodium voltage-gated channel alpha subunit 1)
- SENP7 (SUMO specific peptidase 7)
- SERPINE3 (serpin family E member 3)
- SETX (senataxin)
- SHANK2 (SH3 and multiple ankyrin repeat domains 2)
- SHPRH (SNF2 histone linker PHD RING helicase)
- SLFN12L (schlafen family member 12 like)
- TAS2R3 (taste 2 receptor member 3)
- TAS2R4 (taste 2 receptor member 4)
- TASOR2 (transcription activation suppressor family member 2)
- TET2 (tet methylcytosine dioxygenase 2)
- TNRC6B (trinucleotide repeat containing adaptor 6B)
- TTC6 (tetratricopeptide repeat domain 6)
- UBQLN3 (ubiquilin 3)
- USF3 (upstream transcription factor family member 3)
- USP17L7 (ubiquitin specific peptidase 17 like family member 7)
- UTRN (utrophin)
- VPS13B (vacuolar protein sorting 13 homolog B)
- XRRA1 (X-ray radiation resistance associated 1)
- ZBED6 (zinc finger BED-type containing 6)
- ZNF236 (zinc finger protein 236)
- ZNF407 (zinc finger protein 407)
- ZNF519 (zinc finger protein 519)
- ZNF557 (zinc finger protein 557)
- ZNF564 (zinc finger protein 564)
- ZNF782 (zinc finger protein 782)
- ZNF799 (zinc finger protein 799)
- ZNF805 (zinc finger protein 805)

Gene list: LINC01255
